Relations of Homo sapiens FGF2 in curated interaction databases, through Pathway Commons

FGF2 interacts with AGER (BioGRID) [PMID 21693575]; ANOS1 (IntAct) [PMID 19696444]; API5 (HPRD) [PMID 11075807]; ATF2 (BIND) [PMID 15546613]; CASP1 (IntAct/HPRD) [PMID 18329368]; CD44 (IntAct/BioGRID/HPRD) [PMID 7532176, 28514442, 33961781]; CEP57 (HPRD) [PMID 12717444]; CHUK (BIND) [PMID 15494311]; CIT (BioGRID) [PMID 31586073]; COMT (IntAct/BioGRID) [PMID 26496610]; CREBBP (BioGRID) [PMID 22539306]; CRYAB (BioGRID) [PMID 17487982]; CSNK2A1 (BioGRID/HPRD) [PMID 12145206]; CSNK2A2 (BioGRID/HPRD) [PMID 7735329, 12145206]; CSNK2B (BioGRID/HPRD) [PMID 12145206]; CSPG4 (BioGRID) [PMID 23124902]; CXCL13 (HPRD) [PMID 11708770]; DCN (IntAct) [PMID 24447999]; E2F1 (BIND) [PMID 11799067]; E2F4 (BIND) [PMID 10766737, 11799067, 15525513, 15782160]; EP300 (BIND) [PMID 15315758, 15494311]; FGFBP1 (BIND/IntAct/BioGRID/HPRD) [PMID 11509569, 15806171, 16257968]; FGFR1 (BIND/IntAct/DIP/BioGRID/HPRD) [PMID 1697263, 1709094, 1722683, 7520751, 7730326, 8609172 and 25 more]; FGFR2 (BIND/IntAct/DIP/BioGRID) [PMID 1697263, 9700203, 10830168, 10950949, 11121055, 11390973 and 7 more]; FGFR3 (IntAct/DIP/BioGRID/HPRD) [PMID 9045692, 10574949, 14613973, 35384245, 36736316].
FGF2 interacts with FGFR4 (IntAct/DIP/BioGRID/HPRD) [PMID 7680645, 8530375, 35384245, 36736316]; FGFRL1 (HPRD) [PMID 11418238]; GPC3 (BioGRID/HPRD) [PMID 12478660]; GPC4 (BioGRID/HPRD) [PMID 11066092]; H3-3A (BIND/BioGRID) [PMID 15616580, 22539306]; H3-3B (BIND/BioGRID) [PMID 15616580, 22539306]; H3-4 (BIND) [PMID 15494311]; H4C1 (BIND) [PMID 15616580]; H4C11 (BIND) [PMID 15616580]; H4C12 (BIND) [PMID 15616580]; H4C13 (BIND) [PMID 15616580]; H4C14 (BIND) [PMID 15616580]; H4C15 (BIND) [PMID 15616580]; H4C16 (BIND) [PMID 15616580]; H4C2 (BIND) [PMID 15616580]; H4C3 (BIND) [PMID 15616580]; H4C4 (BIND) [PMID 15616580]; H4C5 (BIND) [PMID 15616580]; H4C6 (BIND) [PMID 15616580]; H4C8 (BIND) [PMID 15616580]; H4C9 (BIND) [PMID 15616580]; HDAC3 (BIND) [PMID 15494311]; HNRNPH1 (BioGRID) [PMID 26760575]; HSPG2 (IntAct/HPRD) [PMID 11847221, 24509440]; IFI16 (BioGRID) [PMID 25693804].
FGF2 interacts with IKBKB (BIND) [PMID 15494311]; IL7R (BioGRID) [PMID 33961781]; IRF3 (BIND) [PMID 15315758, 15502848]; JUN (BIND) [PMID 15546613]; MAP1LC3B (BioGRID) [PMID 33545068]; MBD1 (BIND) [PMID 14633992]; MBD2 (BIND) [PMID 14633992]; MECP2 (BIND) [PMID 14633992]; NCOR2 (BIND) [PMID 15494311]; NFKB1 (BIND) [PMID 15494311]; NRP1 (BIND/BioGRID/HPRD) [PMID 15695515, 30236477]; PARP1 (BioGRID) [PMID 35013556]; PDPK1 (IntAct/BioGRID) [PMID 31980649, 32707033]; PF4 (HPRD) [PMID 9558385]; POLR2A (BIND) [PMID 15494311]; PRKACA (BioGRID) [PMID 26056081]; PRKN (BioGRID) [PMID 35256949]; PRMT1 (BioGRID/HPRD) [PMID 10652299]; PTX3 (IntAct/BioGRID/HPRD) [PMID 16020751, 19627396, 20363749, 22267482]; RBL2 (BIND) [PMID 10766737, 15525513]; RELA (BIND) [PMID 15315758, 15494311]; RPL6 (BioGRID/HPRD) [PMID 9826564]; RPS19 (IntAct/BioGRID/HPRD) [PMID 11716516]; RPS6KA3 (HPRD) [PMID 15879597]; S100B (BioGRID) [PMID 21693575].
FGF2 interacts with SDC1 (IntAct/BioGRID/HPRD) [PMID 16982797, 19802384, 28514442, 33961781]; SDC2 (IntAct/BioGRID/HPRD) [PMID 16982797, 28514442, 33961781]; SDC3 (BioGRID/HPRD) [PMID 8344959, 16982797]; SDC4 (BioGRID) [PMID 16982797, 33961781]; SNTG1 (BioGRID) [PMID 8609172]; TAX1BP1 (BioGRID) [PMID 33545068]; TES (BioGRID) [PMID 28378594]; THBS1 (BioGRID) [PMID 17996481]; THBS2 (IntAct) [PMID 19818485]; TMEFF1 (IntAct/BioGRID) [PMID 26186194, 28514442, 33961781]; TNFAIP6 (IntAct) [PMID 22267482]; TUBG1 (BioGRID) [PMID 23443559]; UBE2O (BioGRID) [PMID 36273042]; VTN (BioGRID/HPRD) [PMID 11796824].
FGF2 is in a complex with API5 (CORUM) [PMID 11075807].